Rh28
Homo sapiens, Enrichr library DepMap WG CRISPR Screens Broad CellLines 2019

Set type: genes whose CRISPR knockout reduces the fitness of a cancer cell line
Resource: https://depmap.org/

Genes (399):
POC1A, PAXIP1, RHOA, LLPH, MCRS1, TBL1XR1, GLRX3, TSC22D2, MAP2K7, LENG1, WDR88, SOX8, FGD5, SLC38A2, SRD5A3, FANCG, GDI2, MUS81, ATP6V0A1, KIF22, LARP1, PEF1, LPCAT3, CCNC, QRICH1,
TMEM183A, ATP5F1A, RPP25L, CRAMP1, TLK2, RAD1, ZEB2, PAGR1, TRIM49C, MTRNR2L1, ELP4, CEP55, ACOT12, NUP50, CTC1, MED31, KAT7, VPS8, SIX1, UCHL5, NEK2, FOXO1, SMURF2, FAM120A2P, PAX3,
CUL7, SUPT20H, PGLS, VWA8, QKI, FDX2, OR4N2, PTOV1, RAB11A, INTS12, PIK3CA, ESPN, NAGLU, CYFIP1, MED25, CCDC78, C4A, CGB5, THUMPD1, DHX29, PSAT1, SAP130, TRNP1, DPH1, ARF1,
CCP110, SPICE1, DTD2, SMAGP, MEAF6, PIWIL3, SETD5, ATIC, SLC4A5, SLC25A37, SLC2A1, YTHDF2, ABT1, TNPO1, TMEM167A, NIPBL, ENSA, ZNF695, GART, KMT5A, CIT, ZC3H4, PDCD6IP, PGBD2, RILPL2,
VPS36, PALB2, RBM5, NUFIP1, ZBTB7A, AAAS, COQ5, STXBP3, DOLPP1, MTERF4, SUDS3, LIN54, FLT3LG, MED27, FH, DAZAP1, CAB39, TSLIG1, RANBP3, DFFB, ABCG1, TADA2B, C12orf56, ATXN7L3, STN1,
DCPS, KLHL40, NPIPB6, MED24, CWC25, MCTP1, ZNF85, RBM4, LYRM2, CEP135, CA11, CAND1, DDX39B, DNAAF5, LARP4, SNRPA, TAF5L, MTRNR2L9, FANCA, KCTD10, ZNF511, PIP5K1A, LIN52, TFAP2B, FPGS,
TEAD3, KRTAP4-7, NDUFS3, HNRNPA1, ZNF75A, BRD8, SLC25A22, POLE3, TMEM208, MCM10, TUSC2, RAD50, MICOS13, LEO1, HNRNPCL1, TIPRL, LIPM, AMER2, SMARCA5, ADNP, CNOT10, CAMLG, DAXX, CDK8, CHD1,
CPAP, WSB2, ANKH, EXOC2, GPATCH1, VPS4A, FBXO28, CSH2, FANCE, UBE2Q1, OR2T3, NDUFB7, LCMT1, TTL, RPL26L1, QPCT, CTXN1, STAMBP, HCRTR1, CD2BP2, SLC35A1, MAPRE1, ASF1B, NDUFAF1, NSMCE4A,
ZNF506, SLC39A10, DERL2, CCNL2, DIDO1, DROSHA, HDGFL2, SRRD, COX11, CTDSP1, NXT1, GTF2H2, NISCH, GGCX, CR1L, MYOD1, SP2, PLGLB2, SREBF2, CDK13, ZBTB18, NDUFAF7, KCTD5, SPRING1, DLL1,
SIVA1, FBN3, MGAT1, MED15, NPIPB5, DNAJA1, KLF7, FANCC, ADCY3, PAICS, ZNF335, ASPSCR1, CENPS, XPR1, SLX1A, SAFB, ERCC4, LSM10, GOLGA6L6, STRA13, RNASEH2A, TIGD1, JSRP1, PFAS, TBP,
AKIRIN1, ANKRD11, PTAR1, EAPP, SLBP, MYCN, KRTAP19-3, IGSF3, OGDH, COX18, EIF4E2, BORCS8, AMBRA1, POLR1G, OR2A1, EP300, USP17L5, CMIP, KXD1, KRT7, BOLA2, CS, RAB10, XRCC1, CTU1,
INHBE, RPUSD4, TUBD1, EMC6, APC, BIRC6, MSRB1, TNKS, FDFT1, ACTR3, LIG1, NCDN, APOC1, WASF2, KRT31, SLC30A9, WDR83, FANCM, KHSRP, C1QTNF9B, ANKRD17, EPS8L3, CCSAP, ZNF69, GATAD2A,
EGLN2, AKR7A3, CCDC144NL, HNRNPA0, ATP5MG, EMC2, KEAP1, FBXW7, TRIP12, FZR1, HDAC2, PRAMEF17, DDX19B, WRAP73, IPPK, GABPB1, SREK1, VPS54, RAB3A, UBE2R2, PRP4K, FOSB, TPH2, PDHB, PUM1,
NDUFA9, RBM15, FIGNL1, KCNA10, MDM2, ASNS, CCND2, SMARCA4, UPF3A, PNISR, TYMS, H2AC18, UBE2T, GALNT2, NF2, SEPHS1, SRSF5, OR2T33, RAC3, ZC3H11A, RPE65, SMARCAL1, ACLY, TUBA1A, FOXL2,
FAAP100, PPME1, NUP58, GPR137C, LIAS, RPIA, PARN, FANCF, EED, PCSK9, DPH2, MYOG, ATP6V0E1, MAP1LC3B, SETD1B, PLIN4, ATG4C, TADA1, ASIC1, FUBP1, FUT2, PTDSS1, ATP2C1, ASS1, UBE2C,
TRIP13, DDN, WDR83OS, CSDC2, TAF3, MEX3A, CYB5R4, PPP4R3A, LCN8, COG6, TRNAU1AP, RNF123, PRAMEF5, BRPF1, POLQ, MATR3, PSMD9, RBM33, VPS72, ASCC3, ANKRD52, SLC25A1, DNAJB6, EAF1
